# hsa-miR-629-3p

Organism: Homo sapiens
Source: DIANA-TarBase v9

Targets supported by HITS-CLIP (44):
- HELLS (helicase, lymphoid specific)
- ADGRL1 (adhesion G protein-coupled receptor L1)
- ENC1 (ectodermal-neural cortex 1)
- USP7 (ubiquitin specific peptidase 7)
- SUPT5H (SPT5 homolog, DSIF elongation factor subunit)
- MAP1B (microtubule associated protein 1B)
- EIF4A2 (eukaryotic translation initiation factor 4A2)
- CNTFR (ciliary neurotrophic factor receptor)
- SPEG (striated muscle enriched protein kinase)
- ARHGAP35 (Rho GTPase activating protein 35)
- SETBP1 (SET binding protein 1)
- BMPR2 (bone morphogenetic protein receptor type 2)
- ARF1 (ARF GTPase 1)
- TUBA1B (tubulin alpha 1b)
- PTP4A1 (protein tyrosine phosphatase 4A1)
- ACSL3 (acyl-CoA synthetase long chain family member 3)
- RPS18 (ribosomal protein S18)
- CHD9 (chromodomain helicase DNA binding protein 9)
- MAP3K12 (mitogen-activated protein kinase kinase kinase 12)
- TRIM37 (tripartite motif containing 37)
- PLPPR4 (phospholipid phosphatase related 4)
- POU2F1 (POU class 2 homeobox 1)
- BRD2 (bromodomain containing 2)
- AUTS2 (activator of transcription and developmental regulator AUTS2)
- PLEKHG1 (pleckstrin homology and RhoGEF domain containing G1)
- USP1 (ubiquitin specific peptidase 1)
- ARID1B (AT-rich interaction domain 1B)
- CPD (carboxypeptidase D)
- KLHDC10 (kelch domain containing 10)
- PHIP (PHIP subunit of CUL4-Ring ligase complex)
- CRTC2 (CREB regulated transcription coactivator 2)
- LOC128125822 (uncharacterized LOC128125822)
- UBAP2L (ubiquitin associated protein 2 like)
- PRRC2B (proline rich coiled-coil 2B)
- TLNRD1 (talin rod domain containing 1)
- PLIN3 (perilipin 3)
- NOVA1 (NOVA alternative splicing regulator 1)
- ARPP21 (cAMP regulated phosphoprotein 21)
- NCAN (neurocan)
- PRPF40A (pre-mRNA processing factor 40A)
- MAPRE2 (microtubule associated protein RP/EB family member 2)
- NFIB (nuclear factor I B)
- MAP4 (microtubule associated protein 4)
- EBF4 (EBF transcription factor 4)

Targets supported by HITS-CLIP, PAR-CLIP (2):
CELF1, NR3C1

Targets supported by PAR-CLIP (118):
- ACTB (actin beta)
- ACVR1 (activin A receptor type 1)
- ADD1 (adducin 1)
- AFF4 (ALF transcription elongation factor 4)
- ATXN1L (ataxin 1 like)
- AXIN2 (axin 2)
- B4GALT1 (beta-1,4-galactosyltransferase 1)
- BCL7A (BAF chromatin remodeling complex subunit BCL7A)
- CACNA1I (calcium voltage-gated channel subunit alpha1 I)
- CACNA2D4 (calcium voltage-gated channel auxiliary subunit alpha2delta 4)
- CAP1 (cyclase associated actin cytoskeleton regulatory protein 1)
- CCND2 (cyclin D2)
- CDK16 (cyclin dependent kinase 16)
- CPSF6 (cleavage and polyadenylation specific factor 6)
- CPSF7 (cleavage and polyadenylation specific factor 7)
- CREB1 (cAMP responsive element binding protein 1)
- CREB3L2 (cAMP responsive element binding protein 3 like 2)
- CRYBB1 (crystallin beta B1)
- CSTF1 (cleavage stimulation factor subunit 1)
- DOCK4 (dedicator of cytokinesis 4)
- EEF2 (eukaryotic translation elongation factor 2)
- ELP2 (elongator acetyltransferase complex subunit 2)
- EPC2 (enhancer of polycomb 2)
- FRAT2 (FRAT regulator of Wnt signaling pathway 2)
- GNL3 (G protein nucleolar 3)
- GRIN3B (glutamate ionotropic receptor NMDA type subunit 3B)
- HM13 (histocompatibility minor 13)
- HNRNPF (heterogeneous nuclear ribonucleoprotein F)
- HNRNPUL1 (heterogeneous nuclear ribonucleoprotein U like 1)
- IGFBP3 (insulin like growth factor binding protein 3)
- IKZF2 (IKAROS family zinc finger 2)
- ILRUN (inflammation and lipid regulator with UBA-like and NBR1-like domains)
- INPP5A (inositol polyphosphate-5-phosphatase A)
- JADE2 (jade family PHD finger 2)
- KAT6A (lysine acetyltransferase 6A)
- KCNAB2 (potassium voltage-gated channel subfamily A regulatory beta subunit 2)
- KIF3B (kinesin family member 3B)
- KMT2D (lysine methyltransferase 2D)
- LMNB1 (lamin B1)
- LSM8 (LSM8 homolog, U6 small nuclear RNA associated)
- MAML2 (mastermind like transcriptional coactivator 2)
- MARCHF7 (membrane associated ring-CH-type finger 7)
- MARK3 (microtubule affinity regulating kinase 3)
- MASP1 (MBL associated serine protease 1)
- MBD6 (methyl-CpG binding domain protein 6)
- MC3R (melanocortin 3 receptor)
- METTL21A (methyltransferase 21A, HSPA lysine)
- MKLN1 (muskelin 1)
- MMD (monocyte to macrophage differentiation associated)
- MS4A1 (membrane spanning 4-domains A1)
- MSH6 (mutS homolog 6)
- MT-ND4 (mitochondrially encoded NADH dehydrogenase 4)
- MT-ND6 (mitochondrially encoded NADH dehydrogenase 6)
- MYO7A (myosin VIIA)
- MYO7B (myosin VIIB)
- NAMPT (nicotinamide phosphoribosyltransferase)
- NAV2 (neuron navigator 2)
- NCSTN (nicastrin)
- NMT1 (N-myristoyltransferase 1)
- NOP9 (NOP9 nucleolar protein)
- NR1D2 (nuclear receptor subfamily 1 group D member 2)
- NSD3 (nuclear receptor binding SET domain protein 3)
- OSBPL8 (oxysterol binding protein like 8)
- PABPN1 (poly(A) binding protein nuclear 1)
- PALM2AKAP2 (PALM2 and AKAP2 fusion)
- PCDH7 (protocadherin 7)
- PERP (p53 apoptosis effector related to PMP22)
- PICALM (phosphatidylinositol binding clathrin assembly protein)
- PIP5K1B (phosphatidylinositol-4-phosphate 5-kinase type 1 beta)
- PIWIL1 (piwi like RNA-mediated gene silencing 1)
- PLCB3 (phospholipase C beta 3)
- PPP2R1B (protein phosphatase 2 scaffold subunit Abeta)
- PPP3R1 (protein phosphatase 3 regulatory subunit B, alpha)
- PRELID1 (PRELI domain containing 1)
- PROSER1 (proline and serine rich 1)
- PSMF1 (proteasome inhibitor subunit 1)
- PTP4A2 (protein tyrosine phosphatase 4A2)
- QKI (QKI, KH domain containing RNA binding)
- RAB9A (RAB9A, member RAS oncogene family)
- RAC1 (Rac family small GTPase 1)
- RASSF7 (Ras association domain family member 7)
- RBPJ (recombination signal binding protein for immunoglobulin kappa J region)
- RCC1 (regulator of chromosome condensation 1)
- RGS9BP (regulator of G protein signaling 9 binding protein)
- RNF20 (ring finger protein 20)
- RPL11 (ribosomal protein L11)
- RWDD1 (RWD domain containing 1)
- S1PR1 (sphingosine-1-phosphate receptor 1)
- SETD5 (SET domain containing 5)
- SLC30A5 (solute carrier family 30 member 5)
- SLC39A9 (solute carrier family 39 member 9)
- SLC44A1 (solute carrier family 44 member 1)
- SMYD5 (SMYD family member 5)
- SP1 (Sp1 transcription factor)
- STK4 (serine/threonine kinase 4)
- STMN1 (stathmin 1)
- STXBP5 (syntaxin binding protein 5)
- SYT14 (synaptotagmin 14)
- TENT4A (terminal nucleotidyltransferase 4A)
- TENT5C (terminal nucleotidyltransferase 5C)
- TEP1 (telomerase associated protein 1)
- TET3 (tet methylcytosine dioxygenase 3)
- TIMM44 (translocase of inner mitochondrial membrane 44)
- TLN1 (talin 1)
- TNFAIP8 (TNF alpha induced protein 8)
- TRA2B (transformer 2 beta homolog)
- TSC22D3 (TSC22 domain family member 3)
- UGP2 (UDP-glucose pyrophosphorylase 2)
- USP42 (ubiquitin specific peptidase 42)
- VLDLR (very low density lipoprotein receptor)
- WASL (WASP like actin nucleation promoting factor)
- WDR33 (WD repeat domain 33)
- XKR7 (XK related 7)
- XPO4 (exportin 4)
- YTHDF3 (YTH N6-methyladenosine RNA binding protein F3)
- ZBTB4 (zinc finger and BTB domain containing 4)
- ZFHX4 (zinc finger homeobox 4)
- ZNF148 (zinc finger protein 148)

Targets supported by Western Blot (1):
CDH1

Targets supported by qCLASH (1):
SIN3B
